Organism: Mus musculus
Source: MSigDB 2026.2.Mm, GO biological process

Members (18):
- A1cf (APOBEC1 complementation factor)
- Caprin1 (cell cycle associated protein 1)
- Casc3 (exon junction complex subunit)
- Ckap5 (cytoskeleton associated protein 5)
- Dhx36 (DEAH-box helicase 36)
- Fubp3 (far upstream element (FUSE) binding protein 3)
- Hnrnpab (heterogeneous nuclear ribonucleoprotein A/B)
- Htt (huntingtin)
- Kif5c (kinesin family member 5C)
- Mettl1 (methyltransferase 1, tRNA methylguanosine)
- Ppp1r21 (protein phosphatase 1, regulatory subunit 21)
- Pum2 (pumilio RNA-binding family member 2)
- Qki (quaking, KH domain containing RNA binding)
- Stau1 (staufen double-stranded RNA binding protein 1)
- Stau2 (staufen double-stranded RNA binding protein 2)
- Zfp36 (zinc finger protein 36)
- Zfp36l1 (zinc finger protein 36, C3H type-like 1)
- Zfp385a (zinc finger protein 385A)

Set: GOBP_INTRACELLULAR_MRNA_LOCALIZATION
intracellular mRNA localization
Exact source: GO:0008298
